# Cbx2 (chromobox 2)

Organism: Mus musculus
Source: TFLink, small- and large-scale evidence

Targets (2303):
2410002F23Rik, 3110070M22Rik, 4930447C04Rik, 4930524J08Rik, 4933406P04Rik, 4933424G06Rik, 5730596B20Rik, 9530068E07Rik, A530084C06Rik, A830031A19Rik, A930004D18Rik, AA474408, Abcb10, Abcd1, Abcf1, Abhd12, Abhd16a, Abi1, Abl1, Abl2, Acad10, Acad12, Acat2, Acer2, Acin1,
Acly, Acot13, Acot7, Acot8, Acsl3, Actb, Actg1, Actl6a, Actn4, Actr1b, Actr2, Adam10, Adam9, Adamts1, Adamts8, Add1, Add3, Adgra2, Adipor1, Adm, Ado, Adprs, Adrm1, Afap1, Aff1,
Aff4, Afg3l1, Agap3, Agbl5, Agfg1, Agpat2, Agps, Ahctf1, Ahcy, Ahdc1, Ahnak, Ahsa2, Ajap1, Ajuba, Akap8, Akap8l, Akirin1, Akr1b1, Akt1s1, Akt3, Alas1, Aldh16a1, Aldoa, Alg1, Alg3,
Alg5, Alkbh3, Als2, Alx1, Alyref, Alyref2, Amacr, Amdhd2, Amigo1, Amn1, Amotl2, Anapc11, Anapc16, Anapc4, Anapc5, Angel2, Ankfy1, Ankhd1, Ankib1, Ankmy2, Ankrd17, Ankrd52, Ano10, Ano6, Anp32a,
Anp32e, Anxa2, Anxa2r2, Ap1s2, Ap2b1, Ap2m1, Ap4m1, Ap5m1, Apbb3, Apex1, Api5, Aplp2, Apoo, Appbp2, Aqr, Arc, Arcn1, Arf1, Arhgap29, Arhgap35, Arhgef17, Arhgef26, Arid4b, Arid5a, Arih1,
Arl15, Arl16, Arl2bp, Arl4d, Arl6ip1, Arl8b, Armc8, Arpp21, Arrb2, Arrdc3, Asah1, Ascc1, Asph, Aspscr1, Atad3a, Atat1, Atf1, Atf2, Atf3, Atf4, Atf7, Atg101, Atoh1, Atoh8, Atp1a1,
Atp1b1, Atp1b2, Atp1b3, Atp23, Atp2c1, Atp5f1a, Atp5f1b, Atp5mc1, Atp6v0c, Atp6v1a, Atp6v1b2, Atp6v1d, Atp6v1e1, Atp7a, Atpsckmt, Atraid, Atxn1, Atxn10, Atxn2, Atxn2l, Auts2, Avpi1, Azi2, Azin1, Azin2,
B2m, B3galt4, B3galt6, B4galt3, Baiap2, Bambi, Banf1, Barhl2, Barx1, Barx2, Baz2b, Bbof1, Bcap31, Bcas2, Bcdin3d, Bcl11a, Bcl11b, Bcl2, Bcl2l11, Bclaf1, Bdp1, Becn1, Bend7, Bex2, Bhlhe40,
Birc6, Blmh, Bloc1s1, Bmi1, Bms1, Bola1, Brap, Brd2, Brd3, Brd4, Bri3, Bsg, Bsx, Btf3l4, Btg1, Btg2, Bzw1, Bzw2, C2cd4b, C8g, Caap1, Cab39, Cabyr, Cacna1a, Cacna1c,
Cacybp, Cad, Calm1, Calm2, Calm3, Calr, Calu, Camk2d, Camk2n1, Canx, Cap1, Capn15, Capn7, Caprin1, Caprin2, Carhsp1, Casc3, Casp3, Casp8ap2, Cav1, Cbln2, Cbx1, Cbx4, Cbx5, Cbx7,
Cbx8, Cc2d1b, Ccdc12, Ccdc122, Ccdc137, Ccdc138, Ccdc171, Ccdc33, Ccdc85b, Ccdc88a, Ccl2, Ccm2, Ccn1, Ccn2, Ccna2, Ccne1, Ccne2, Ccng2, Ccnj, Ccnl1, Ccno, Ccnt1, Ccnyl1, Cct4, Cct5,
Cct8, Ccz1, Cd164, Cd2ap, Cd44, Cd63, Cd81, Cdan1, Cdc20b, Cdc26, Cdc34, Cdc37l1, Cdc42, Cdc42bpa, Cdc7, Cdc73, Cdca2, Cdca4, Cdh1, Cdh7, Cdip1, Cdk1, Cdk12, Cdk17, Cdk4,
Cdk6, Cdkl2, Cdkl3, Cdkn1a, Cdkn1c, Cdkn2aip, Cebpa, Cebpb, Cebpd, Celf4, Cemip2, Cenpc1, Cenpn, Cenpw, Cenpx, Cep126, Cep57, Cep76, Cep85, Cep95, Cfap100, Cfap69, Cfap97, Cfl1, Cgas,
Cggbp1, Chaf1a, Champ1, Chchd2, Chchd7, Chd4, Chd7, Chek2, Chka, Chmp2a, Chpf2, Chrd, Cic, Cinp, Cip2a, Cirbp, Cited2, Ckap2, Ckb, Clcc1, Clcn7, Cldn12, Clhc1, Clk1, Clock,
Clptm1, Cltc, Cmc2, Cnn3, Cnnm3, Cnot7, Cnpy1, Cnpy3, Cntnap1, Coch, Coil, Col13a1, Col1a1, Col1a2, Col26a1, Colec12, Commd3, Cop1, Cops3, Cops7b, Coq10b, Coro1b, Cox10, Cox11, Cox15,
Cox20, Cox4i1, Coxfa4, Cpd, Cplane1, Cpne2, Cr2, Creb1, Creb3, Crem, Crlf3, Crls1, Crot, Crtac1, Cse1l, Csf1, Csn1s1, Csn1s2a, Csn1s2b, Csn3, Csnk1d, Csnk1g2, Csnk1g3, Csnk2a1, Cspp1,
Csrnp2, Csrp2, Ctdnep1, Ctdp1, Ctdsp2, Cth, Ctnna1, Ctnnb1, Ctnnd1, Ctsb, Ctsl, Cul5, Cul7, Cutc, Cyb5r4, Cyc1, Cycs, Cyp1b1, Cyp51, Cyrib, Czib, D430041D05Rik, Dab2ip, Dact2, Dapk3,
Dazap1, Dazap2, Dbf4, Dbil5, Dbnl, Dbr1, Dbx1, Dcaf6, Dcakd, Dcbld2, Dctn4, Dcun1d3, Dcun1d4, Ddah2, Ddb1, Ddhd2, Ddias, Ddit3, Ddit4, Ddrgk1, Ddx19a, Ddx21, Ddx39b, Ddx3x, Ddx50,
Ddx54, Ddx59, Dek, Dennd6a, Denr, Depdc7, Derl1, Derl2, Desi1, Dexi, Dgat1, Dgat2, Dgcr8, Dgki, Dguok, Dhfr, Dhps, Dhx33, Dhx9, Diablo, Diaph1, Dis3l, Dlc1, Dlg1, Dll1,
Dlx1, Dlx2, Dlx5, Dlx6, Dmbx1, Dmrt3, Dmrta2, Dmtf1, Dmxl1, Dnaja1, Dnaja3, Dnaja4, Dnajb14, Dnajb4, Dnajb9, Dnajc14, Dnajc3, Dnajc9, Donson, Dpp8, Dr1, Drg1, Drg2, Drgx, Dsp,
Dtl, Dtwd2, Dtx2, Duox2, Duoxa2, Dusp1, Dusp11, Dusp5, Dux, Dvl3, Dync1h1, Dynll1, Dynlt1, Dzip3, E030030I06Rik, E2f4, Eapp, Ebag9, Ebf1, Ebf2, Ece2, Eci1, Edc4, Eed, Eef1a1,
Eef1akmt4, Eef1b2, Eef1d, Eef2, Efcab14, Efnb2, Egr1, Egr2, Eif1, Eif1ad, Eif2a, Eif2b1, Eif2s3x, Eif3a, Eif3b, Eif4a1, Eif4a2, Eif4e2, Eif4g2, Eif4g3, Eif4h, Eif5, Eif5a, Elf1, Elk3,
Elk4, Eloc, Elovl4, Elp5, Emc8, En1, Endog, Endov, Eno1, Entpd5, Entr1, Eomes, Ep400, Epc1, Epc2, Epha2, Epha7, Epn1, Ergic2, Ero1a, Erp29, Errfi1, Esyt2, Etv5, Etv6,
Evx1, Evx2, Exoc5, Exosc8, Ext1, Eya4, Ezh2, Ezr, Fam117a, Fam133b, Fam162a, Fam168b, Fam169a, Fam204a, Fam216a, Fam222a, Fam222b, Fam237b, Fam43a, Fam43b, Fam53a, Fam53c, Fam72a, Fam76b, Fam89b,
Fam90a1b, Fam98b, Fanca, Fancc, Fbxl20, Fbxo24, Fbxo43, Fbxo47, Fbxw11, Fbxw5, Fdx2, Fdxr, Fem1b, Fev, Fezf1, Fezf2, Fgf9, Fgfr1, Fgfr1op2, Fhl4, Filip1l, Fkbp15, Fkbp2, Flcn, Fli1,
Flna, Flnc, Flot2, Flrt2, Flvcr1, Fmr1, Fn1, Fnbp1, Fnta, Focad, Fos, Fosl2, Foxa2, Foxb1, Foxb2, Foxc1, Foxc2, Foxd1, Foxd2, Foxd4, Foxf1, Foxg1, Foxi3, Foxl1, Foxl2,
Fra10ac1, Frmd6, Frs2, Fscn1, Fstl1, Fth1, Ftl1, Fubp1, Fus, G3bp1, Gabpb1, Gad1, Gad2, Gadd45a, Gadd45b, Gadd45g, Gak, Galk2, Galr3, Gamt, Gapdh, Gart, Gas1, Gata2, Gata3,
Gata3os, Gata3un, Gata4, Gata6, Gbe1, Gbx1, Gcat, Gclc, Gcn1, Gdf9, Gemin4, Gfpt1, Gfpt2, Gga2, Gga3, Ggnbp2, Ggps1, Ghitm, Ginm1, Gins1, Gipc1, Gja1, Gjc1, Gk5, Glce,
Glg1, Gls, Glul, Glyr1, Gm10715, Gm10717, Gm10718, Gm10719, Gm10720, Gm10722, Gm10837, Gm10941, Gm11168, Gm20422, Gm21738, Gm21992, Gm266, Gm27021, Gm28043, Gm28047, Gm28051, Gm28308, Gm29394, Gm29427, Gm29609,
Gm43517, Gm49342, Gm5617, Gm7008, Gm9903, Gm9958, Gmnn, Gmps, Gnas, Gnpnat1, Golga1, Golph3, Gon7, Gorasp1, Gorasp2, Gosr2, Gpatch8, Gpc5, Gpn2, Gpn3, Gps2, Gpx1, Gpx4, Gramd2a, Grcc10,
Grhl2, Grina, Grk4, Grm8, Grtp1, Gsc, Gscdt, Gsk3b, Gspt1, Gstcd, Gstm1, Gsto1, Gsx1, Gtf2a1, Gtf2a2, Gtf2b, Gtf2f1, Gtf2h3, Gtf2h5, Gtf3a, Gtf3c2, Gtf3c6, Gtpbp10, Gtpbp6, Gtpbp8,
Gucy1a2, Gulp1, Gusb, H1f1, H1f2, H1f3, H1f4, H1f5, H2-K1, H2-Q2, H2-Q4, H2ac11, H2ac13, H2ac15, H2ac20, H2ac22, H2ac23, H2ac25, H2ac4, H2ac6, H2ac7, H2ac8, H2ax, H2az1, H2bc12,
H2bc18, H2bc21, H2bc4, H2bc7, H2bc9, H3-3a, H3c1, H3c2, H4c1, H60b, H6pd, Hand2, Hars2, Haus1, Haus4, Hcfc2, Hdhd2, Hdhd5, Hdlbp, Helt, Hepacam2, Herc1, Herc2, Hes1, Hexim1,
Hexim2, Hif1an, Higd1a, Hilpda, Hint1, Hist1h2ap, Hivep2, Hk2, Hlcs, Hlx, Hmg20b, Hmga1, Hmgb1, Hmgcr, Hmgcs1, Hmgn2, Hmox1, Hmx1, Hmx2, Hmx3, Hnf1b, Hnrnpa0, Hnrnpa1, Hnrnpa2b1, Hnrnpa3,
Hnrnpab, Hnrnpd, Hnrnpdl, Hnrnpf, Hnrnph1, Hnrnph3, Hnrnpk, Hnrnpl, Hnrnpm, Hnrnpu, Homer1, Homer3, Hopx, Hoxa10, Hoxa11, Hoxa2, Hoxa3, Hoxa5, Hoxa6, Hoxa7, Hoxa9, Hoxb13, Hoxb2, Hoxb3, Hoxb4,
Hoxb5, Hoxb6, Hoxb7, Hoxb8, Hoxb9, Hoxc11, Hoxc12, Hoxc5, Hoxc6, Hoxc8, Hoxc9, Hoxd10, Hoxd13, Hoxd3, Hoxd4, Hoxd8, Hp1bp3, Hprt1, Hps3, Hs2st1, Hscb, Hsd17b7, Hsf4, Hsp90aa1, Hsp90ab1,
Hspa4, Hspa5, Hspa8, Hspb1, Hspe1, Htra2, Huwe1, Hycc1, Iars2, Icam1, Icmt, Id1, Id2, Id3, Id4, Ier2, Ier3, Ier5, Ier5l, Iffo2, Ifi30, Ifnar1, Ifngr2, Ifrd1, Ift25,
Ift46, Igf2, Igf2bp2, Igf2bp3, Igfbp5, Ik, Ikzf3, Il10rb, Immt, Impdh2, Ina, Ing1, Ing2, Ing3, Ing5, Inhca, Ino80d, Insig1, Ints13, Ints5, Ints6, Ints7, Ipmk, Ipo7, Iqcg,
Irak3, Irf1, Irf2bp1, Irf2bp2, Irf8, Irs1, Irs2, Irx2, Isl1, Isl2, Isy1, Itfg2, Itpr1, Jade1, Jade3, Jchain, Jmjd1c, Jmjd6, Jpt1, Jun, Junb, Jup, Kalrn, Kank3, Kansl2,
Kat7, Kat8, Katnbl1, Kbtbd2, Kcna3, Kcnd2, Kcnh3, Kcnk5, Kcnq4, Kctd1, Kctd10, Kctd12, Kctd5, Kctd9, Kdelr2, Kdm4a, Kdm4b, Kdm4c, Kdm5a, Kdm5b, Kdsr, Kiaa0100, Kif5b, Kif5c, Kit,
Klf10, Klf11, Klf14, Klf16, Klf2, Klf3, Klf7, Klhdc1, Klhdc2, Klhl11, Kmt2e, Kmt5b, Kmt5c, Kntc1, Kpna1, Kpna2, Kpna4, Krit1, Lacc1, Lamtor1, Lap3, Laptm4a, Large1, Larp4, Lasp1,
Lats1, Lats2, Lbh, Lbhd1, Lbx1, Lbx2, Lcmt2, Ldha, Lefty1, Leng8, Leprot, Letmd1, Lfng, Lgals1, Lhfpl6, Lhx1, Lhx2, Lhx4, Lhx5, Lhx6, Lhx8, Lhx9, Lias, Lima1, Lin7a,
Llgl1, Lmf2, Lmln, Lmo2, Lmtk2, Lrch4, Lrfn5, Lrp12, Lrp2, Lrpap1, Lrrc42, Lrrc45, Lrrc46, Lrrc59, Lrrc8a, Lrrk2, Lrsam1, Lsm14a, Lsm2, Lsm4, Luc7l, Luzp1, Lyar, Lyrm1, Lyrm2,
Lyset, Maco1, Mafb, Maged1, Magel2, Mak16, Man1a2, Manf, Map2k1, Map2k2, Map2k3, Map2k4, Map3k12, Map3k2, Map3k3, Map3k7, Map7, Map7d1, Mapda, Mapk1, Mapk8ip3, Marchf3, Marchf7, Marcksl1, Marf1,
Maskbp3, Mat2a, Matn4, Matr3, Mbd3, Mbd5, Mbd6, Mboat7, Mbtps1, Mcat, Mccc2, Mcidas, Mcl1, Mcm7, Mcoln1, Mcph1, Mcu, Mdh2, Mdm2, Mdm4, Mdn1, Mecom, Mecp2, Med11, Med12l,
Med17, Med21, Med22, Med29, Mef2c, Megf9, Meis1, Meis2, Mepce, Mesd, Mest, Mettl14, Mettl16, Mettl18, Mettl23, Mex3b, Mex3c, Mex3d, Mfsd11, Mgat1, Mgat2, Mgat4a, Mgat4b, Mgme1, Mgp,
Micall1, Micu1, Mid1, Midn, Mier1, Mier2, Mif, Mis12, Mix23, Mknk2, Mllt10, Mlst8, Mmab, Mmp24, Mms22l, Mnx1, Moap1, Mob1a, Mob1b, Mob4, Morf4l2, Morn1, Mpc2, Mphosph6, Mpv17,
Mrc2, Mrfap1, Mrpl10, Mrpl15, Mrpl18, Mrpl2, Mrpl28, Mrpl35, Mrpl41, Mrpl43, Mrpl51, Mrpl54, Mrps18b, Mrps33, Mrps6, Mrps7, Msh3, Msmo1, Msx1, Msx3, Mtap, Mtco2, Mtf2, Mtfr2, Mthfd2,
Mtif2, Mtrr, Mvk, Mybl2, Myc, Mycn, Myh10, Myl12a, Mylip, Myo19, Myo1e, Myo5a, Myo5b, Myo9a, Mysm1, Naa16, Naa50, Nabp1, Nadk, Nadk2, Nars1, Nasp, Nat10, Nbea, Ncapd2,
Ncaph2, Ncoa4, Nde1, Ndel1, Ndfip1, Ndfip2, Ndufa11, Ndufa12, Ndufa6, Ndufa7, Ndufaf3, Ndufb10, Ndufb9, Ndufs1, Nectin3, Nefl, Nfe2l1, Nfe2l2, Nfia, Nfil3, Nfix, Nfkbia, Nfkbiz, Nfrkb, Nfxl1,
Nfyb, Ngly1, Niban2, Nipsnap2, Nipsnap3b, Nkiras1, Nkiras2, Nkrf, Nkx1-1, Nkx2-1, Nkx2-2, Nkx2-3, Nkx2-4, Nkx2-9, Nkx6-1, Nlgn1, Nlgn2, Nlk, Nmbr, Nme4, Nmrk1, Nmt1, Nmt2, Nol10, Nol4,
Nol7, Nop10, Nop14, Nop2, Nop56, Nop58, Npbwr1, Npm1, Nptx1, Nptx2, Npy, Nqo1, Nr1d2, Nr2e1, Nr2f1, Nr2f2, Nr4a1, Nr5a1, Nrf1, Nrn1, Nrp2, Nrxn2, Nsf, Nsmce2, Nsmf,
Nsrp1, Nsun3, Nsun4, Nt5dc3, Ntaq1, Ntng1, Ntrk3, Nubp1, Nucleolin, Nudcd1, Nudt3, Nufip2, Nup210, Nup54, Nup88, Nup93, Nwd2, Nxf1, Oard1, Oat, Oaz1, Oaz2, Ociad1, Ocln, Ocrl,
Odam, Odc1, Odr4, Ofd1, Olig2, Olig3, Onecut2, Onecut3, Or14j7, Or2y3, Or6c202, Or8b40, Orc2, Orc4, Orc5, Osbpl11, Osbpl2, Oser1, Osgep, Osgin2, Osr2, Ostf1, Ostm1, Otop1, Otp,
Otub1, Otx1, Oxld1, Oxr1, Oxsm, P4ha1, P4hb, Pa2g4, Pabir1, Pabpc1, Pabpc4, Pacs2, Pacsin2, Paf1, Pafah1b1, Pafah1b2, Pag1, Paip2, Paip2b, Pakap, Pan3, Papola, Pard3, Park7, Parp12,
Pars2, Pax1, Pax2, Pax5, Pax6, Pax7, Pax9, Paxip1, Pbdc1, Pbld1, Pbld2, Pbx2, Pcbp1, Pcdh10, Pcdh17, Pcdh7, Pcdha10, Pcf11, Pcif1, Pcmt1, Pcna, Pcnt, Pcyox1, Pcyt1a, Pdcd4,
Pdcd6ip, Pde10a, Pde6d, Pdgfra, Pdlim5, Pdlim7, Pdss1, Pdss2, Pdx1, Pdxp, Pdzd8, Peg3, Peli1, Peli2, Penk, Per3, Pex1, Pex12, Pex7, Pfdn4, Pfkfb2, Pfkfb3, Pfn1, Pgk1, Pgp,
Pgrmc1, Phactr4, Phf14, Phf20, Phf23, Phf8, Phip, Phlpp2, Phox2b, Phtf2, Phykpl, Piezo1, Pigl, Pigp, Pigw, Pih1d1, Pik3r3, Pip5k1c, Pitpna, Pitx1, Pitx2, Plaa, Plag1, Plau, Plcb3,
Plec, Plekha3, Plekha4, Plekhf1, Plekhh3, Plekhj1, Plekhm1, Plekho2, Plk2, Plk3, Plod1, Plxdc1, Pmpca, Pnp, Pnpla2, Pnpla7, Pnpla8, Pnrc1, Podxl, Pofut2, Poldip2, Poldip3, Pole4, Polg2, Polh,
Poli, Polr1b, Polr2a, Polr2j, Polr2k, Polr3c, Polr3d, Pomp, Por, Pot1b, Pou4f1, Ppan, Ppfibp1, Ppia, Ppib, Ppie, Ppif, Ppil4, Ppm1b, Ppp1ca, Ppp1r10, Ppp1r12a, Ppp1r15a, Ppp1r2, Ppp1r3c,
Ppp1r8, Ppp1r9a, Ppp1r9b, Ppp4c, Ppp4r1, Ppp4r3a, Pradc1, Prdm12, Prdm15, Prdm16, Prdm6, Prdx1, Prdx5, Prdx6, Primpol, Prkar2b, Prkcg, Prkg1, Prmt7, Prmt8, Pros1, Prox1, Prpf19, Prpf38a, Prpf38b,
Prpf39, Prpf4, Prpsap2, Prrc2a, Prrx1, Prss16, Psen1, Psip1, Psma6, Psmb4, Psmb6, Psmd2, Psmd4, Psmg2, Ptbp1, Ptbp3, Pth1r, Ptma, Ptms, Ptp4a1, Ptpdc1, Ptpn11, Ptpn2, Pts, Pttg1,
Puf60, Pum2, Pum3, Purb, Pxdn, Pxn, Rab11fip2, Rab13, Rab22a, Rab40c, Rab43, Rab5b, Rab7, Rabep1, Rabgef1, Rabggtb, Rabif, Rack1, Rad18, Rad51ap2, Rad9a, Raet1e, Ralbp1, Raly, Ranbp1,
Ranbp2, Rap1gds1, Rapgef6, Rasa3, Rasd1, Rasgrf1, Rasl11b, Raver1, Rb1cc1, Rbbp7, Rbm14, Rbm20, Rbm25, Rbm38, Rbm39, Rbm46, Rbm48, Rbm4b, Rbm5, Rbm6, Rbmxl2, Rbp4, Rc3h2, Rcc1, Rcl1,
Rcn2, Rcor3, Rdh5, Rdm1, Relt, Resf1, Retreg3, Rfc4, Rfc5, Rft1, Rfwd3, Rfx3, Rfx4, Rfx6, Rfx7, Rhbdd1, Rheb, Rhoa, Rhob, Rhot2, Ribc1, Ric1, Rint1, Rita1, Rmi1,
Rnd3, Rnf10, Rnf103, Rnf115, Rnf138, Rnf14, Rnf146, Rnf149, Rnf19a, Rnf19b, Rnf20, Rnf220, Rnf225, Rnf38, Rnf4, Rnf44, Rnf6, Rnf8, Robo3, Rock2, Rpain, Rpap1, Rpe, Rpf1, Rpl10,
Rpl10a, Rpl11, Rpl12, Rpl13, Rpl13a, Rpl14, Rpl15, Rpl18, Rpl18a, Rpl19, Rpl22l1, Rpl23, Rpl23a, Rpl26, Rpl27, Rpl27a, Rpl28, Rpl3, Rpl30, Rpl31, Rpl32, Rpl35a, Rpl36, Rpl36a, Rpl37,
Rpl4, Rpl41, Rpl6, Rpl7a, Rpl7l1, Rpl8, Rpl9, Rplp0, Rplp1, Rplp2, Rpn2, Rps10, Rps12, Rps13, Rps15, Rps15a, Rps16, Rps17, Rps18, Rps19, Rps2, Rps20, Rps21, Rps23, Rps24,
Rps26, Rps27, Rps27a, Rps28, Rps3, Rps4x, Rps5, Rps6, Rps6ka2, Rps6ka5, Rps6kb1, Rps7, Rps8, Rps9, Rpsa, Rpusd4, Rraga, Rrm2, Rrn3, Rsl1d1, Rsph3a, Rsph3b, Rspo2, Rsrc1, Rsrc2,
Rsrp1, Rtf1, Rtn3, Rtn4, Rufy2, Runx2, Runx3, Rxrb, S100a10, Sack1d, Safb, Safb2, Sall4, Samd8, Satb2, Scaf8, Scamp3, Scfd1, Sco2, Scrib, Scx, Scyl1, Sdc2, Sdc4, Sdcbp,
Sde2, Sdf4, Sec11a, Sec14l1, Sec24a, Sec24d, Sec61a2, Sec62, Selenof, Selenos, Senp8, Sephs2, Septin11, Serac1, Serf2, Serinc1, Serinc3, Serinc5, Sertad1, Sertad4, Sesn2, Set, Setd5, Setmar, Sf1,
Sf3a2, Sf3b1, Sf3b4, Sfi1, Sfmbt1, Sfmbt2, Sfpq, Sfxn1, Sgf29, Sgk1, Sgk3, Sh3bp1, Sh3bp4, Shb, Shc3, Shf, Shisa3, Shld2, Shox2, Siah1a, Siah1b, Sidt1, Sigmar1, Sim1, Sim2,
Simc1, Sin3b, Sirt1, Sirt7, Six1, Six3, Six6, Skida1, Skor1, Skp1, Slbp, Slc12a2, Slc12a4, Slc15a2, Slc15a4, Slc16a1, Slc1a4, Slc1a5, Slc20a1, Slc25a12, Slc25a3, Slc25a30, Slc25a39, Slc25a4, Slc25a40,
Slc25a46, Slc25a5, Slc26a2, Slc29a3, Slc2a1, Slc2a3, Slc31a1, Slc35b2, Slc35e2, Slc38a2, Slc39a7, Slc3a2, Slc41a2, Slc5a3, Slc5a6, Slc6a8, Slc7a5, Slc7a6os, Slc9a1, Slc9a8, Slf2, Slit2, Slitrk5, Smad5, Smad6,
Smarca4, Smc3, Smg5, Smg7, Smim10l1, Smim12, Smim14, Smim19, Smim7, Smo, Smtn, Smurf2, Snai1, Snapc5, Snapin, Sned1, Snhg16, Snrnp35, Snrpa, Snrpd1, Snrpg, Snta1, Snx14, Snx15, Snx2,
Snx5, Snx7, Socs1, Socs3, Sod1, Son, Sowahc, Sox1, Sox17, Sox21, Sox4, Sox6, Sox9, Sp1, Sp3, Sp4, Sp8, Spag9, Spart, Spata18, Spata33, Spc25, Specc1, Spg11, Spg7,
Sphk2, Spice1, Sppl3, Spr, Spred2, Sptan1, Sqstm1, Sra1, Srcap, Srd5a3, Srfbp1, Srgap2, Srp19, Srsf1, Srsf10, Srsf11, Srsf2, Srsf3, Srsf4, Srsf5, Srsf6, Srsf7, Ssbp1, Ssc4d, Ssmem1,
Sspn, St8sia6, Stam, Stard3nl, Stard7, Stau1, Stk17b, Stk4, Stkld1, Stmn1, Strn3, Stt3b, Stub1, Stx3, Stx5a, Stxbp4, Stxbp5l, Styxl1, Sub1, Suco, Sufu, Sumf2, Sumo3, Surf4, Swsap1,
T, Tab1, Tacc1, Tacc3, Taco1, Taf10, Taf12, Taf13, Taf15, Taf4, Taf4b, Taf8, Tal1, Tamalin, Tango6, Taok3, Tarbp2, Tardbp, Tatdn1, Tbc1d10a, Tbc1d13, Tbc1d17, Tbc1d20, Tbc1d5, Tbl2,
Tbpl1, Tbr1, Tbrg4, Tbx1, Tbx15, Tbx18, Tbx2, Tbx20, Tbx3, Tceal8, Tcf25, Tchh, Tcp1, Tcta, Tdp2, Tdrd3, Tecr, Tef, Tenm3, Tet2, Tet3, Tex14, Tex19.1, Tex261, Tex30,
Tfap2b, Tfcp2, Tfcp2l1, Tfrc, Tgfbr1, Thada, Thap7, Thbs1, Thrap3, Thumpd3, Tial1, Tifa, Tigd2, Tigd5, Timm21, Timmdc1, Timp3, Tiparp, Tiprl, Tlcd2, Tlcd3a, Tlcd4, Tle4, Tln1, Tlx2,
Tlx3, Tm2d1, Tm2d2, Tm9sf1, Tm9sf3, Tmbim1, Tmbim4, Tmbim6, Tmem116, Tmem129, Tmem132a, Tmem168, Tmem175, Tmem183a, Tmem198b, Tmem201, Tmem223, Tmem229b, Tmem242, Tmem256, Tmem263, Tmem39a, Tmem42, Tmem60, Tmem79,
Tmf1, Tmpo, Tmsb10, Tmsb4x, Tmx1, Tnfrsf12a, Tnfrsf1b, Tnfrsf9, Tnfsf9, Tnpo1, Tnpo2, Tnrc18, Tnrc6b, Tnrc6c, Tob1, Tob2, Tomm34, Top2a, Topbp1, Tor1aip2, Tpbg, Tpd52l2, Tpi1, Tpr, Tpt1,
Tra2a, Tra2b, Traf7, Trap1, Trappc14, Trappc2, Trib1, Trim17, Trim26, Trim39, Trim59, Trim71, Triobp, Trmo, Trmt10c, Trmt112, Trmt2a, Trp53inp1, Trp73, Trpm7, Trrap, Tsc22d1, Tsen34, Tsg101, Tsga10,
Tshz1, Tsnaxip1, Tspan33, Ttc1, Ttc21a, Ttc3, Ttc39d, Ttc7, Ttc9c, Tti2, Ttpal, Ttyh2, Tuba1a, Tuba1b, Tuba1c, Tuba4a, Tubb2a, Tubb2b, Tubb4b, Tubb5, Tubb6, Tubd1, Tubg1, Tubgcp2, Tubgcp5,
Tvp23b, Twnk, Twsg1, Txlna, Txn1, Txndc12, Txnip, Txnrd1, Tzmp1, U2af1, Uap1l1, Uba52, Ubap2, Ubap2l, Ubb, Ubc, Ube2a, Ube2d3, Ube2g1, Ube2i, Ube2j1, Ube2k, Ube2m, Ube2s, Ube2v1,
Ube2z, Ube3b, Ubiad1, Ubl3, Ubn1, Ubr3, Ubxn1, Uchl1, Ucp2, Ugdh, Ugp2, Uhrf2, Ulk1, Ulk2, Uncx, Upf3a, Upp1, Uqcc4, Uqcr11, Uqcrq, Urgcp, Usp13, Usp18, Usp19, Usp25,
Usp29, Usp37, Usp40, Usp42, Usp46, Usp48, Usp53, Uspl1, Utp14a, Utp14b, Vamp1, Vapa, Vasn, Vax1, Vax2, Vbp1, Vcl, Vdac2, Vegfa, Vezf1, Vim, Vma12, Vmac, Vmp1, Vps13a,
Vps35, Vps37a, Vps52, Vti1a, Vwa5b2, Vwc2, Wars1, Washc1, Washc3, Washc4, Washc5, Wbp1, Wbp4, Wdr1, Wdr25, Wdr4, Wdr41, Wdr45b, Wdr75, Wdr82, Wipi2, Wls, Wnk1, Wnt10b, Wnt5a,
Wrap53, Wrap73, Wsb1, Wtap, Xkr6, Xpo5, Xpot, Xrcc6, Xylt2, Yeats4, Ylpm1, Ythdf3, Ywhaq, Yy1, Zbtb37, Zbtb49, Zc3h10, Zc3h13, Zc3h15, Zdbf2, Zdhhc13, Zdhhc17, Zdhhc5, Zdhhc6, Zeb2,
Zfand5, Zfas1, Zfhx3, Zfp106, Zfp11, Zfp119b, Zfp148, Zfp202, Zfp207, Zfp236, Zfp24, Zfp263, Zfp36, Zfp36l1, Zfp36l2, Zfp397, Zfp407, Zfp414, Zfp438, Zfp467, Zfp503, Zfp511, Zfp532, Zfp536, Zfp568,
Zfp619, Zfp622, Zfp628, Zfp655, Zfp687, Zfp688, Zfp69, Zfp7, Zfp771, Zfp800, Zfp820, Zfp959, Zfpm2, Zhx1, Zic1, Zic4, Zmat1, Zmym1, Zmynd11, Znfx1, Znrf1, Zpbp2, Zpr1, Zswim3, Zswim6,
Zwilch, Zyx, Zzz3
